Organism: Homo sapiens
Source: Harmonizome dataset HPO Gene-Disease Associations
Set type: phenotype
Association: gene-phenotype associations by mapping disease genes to disease phenotypes
Measurement: association by data aggregation

Genes (94):
ROR2, GPC3, ADAMTS2, GJA1, SF3B4, PIGV, TRIP11, GNAS, BMP2, EOGT, ASXL1, PRKAR1A, DYNC2I2, BMPR1B, GABRD, NOG, SOX9, PDE4D, C12orf57, SLC26A2, IFT122, SULF1, KCNAB2, RAB3GAP2, HDAC6,
GHR, MYCN, NTNG1, CUL4B, HDAC8, SMC1A, HOXD13, IFT172, HBA1, CTSK, GPC4, ALOX12B, HBA2, SLCO5A1, FAM111A, TBX3, FGD1, PIGL, RAD21, SMC3, SALL4, BPNT2, FGFR2, NPR2, TBX22,
IFT140, NIPBL, FGFR1, ADAMTS10, SIX6, OFD1, SMAD4, ADAMTSL2, ABCC9, WDR19, SHOX, CDKL5, LTBP2, SKI, COL2A1, FIG4, HDAC4, NOTCH2, PHF6, IHH, FGFR3, B3GALT6, FOXG1, ACVR1, DYNC2H1,
BMP4, TRPV4, RMRP, DHCR7, IFT80, MECP2, FLNA, GDF5, FBN1, PRDM16, HOXA13, KMT2A, DYNC2I1, WDR35, TTC21B, KCNJ8, COMP, B3GLCT, MGP

Set: short toe
A toe that appears disproportionately short compared to the foot. (Human Phenotype Ontology, HP_0001831)
Link: http://compbio.charite.de/hpoweb/showterm?id=HP:0001831
